Disease: schizotypal personality disorder
Species: Homo sapiens
Database: Rat Genome Database disease ontology annotations
Description: A personality disorder that involves a need for social isolation, anxiety in social situations, odd behavior and thinking, and often unconventional beliefs.
Identifier: DOID:10646
Synonyms: Borderline Schizophrenia; Incipient Schizophrenia; Incipient Schizophrenias; Latent Schizophrenia; Latent Schizophrenias; Pseudoneurotic Schizophrenia
Parent terms: is a personality disorder
Evidence codes: IAGP association of genotype and phenotype

Genes annotated directly (1):
- AGER (advanced glycosylation end-product specific receptor): susceptibility, IAGP PMID:22146151
